Organism: Rattus norvegicus
Source: Rat Genome Database disease ontology annotations
Evidence codes: ISO sequence orthology

Genes annotated directly (1):
- Naxe (NAD(P)HX epimerase): ISO from OMIM; ISO from ClinVar PMID:25741868

Disease: Early-Onset Progressive Encephalopathy with Brain Edema and/or Leukoencephalopathy 1
An autosomal recessive severe neurometabolic disorder characterized by rapidly progressive neurologic deterioration that is usually associated with a febrile illness. Brain imaging shows multiple abnormalities, including brain edema and signal abnormalities in the cortical and subcortical regions. (OMIM)
Identifier: DOID:9008024
Synonyms: PEBEL1
Parent terms: is a Early-Onset Progressive Encephalopathy with Brain Edema and/or Leukoencephalopathy
